Vagina (part 2 of 4)
Homo sapiens, Enrichr library Jensen TISSUES

Set type: genes or proteins expressed in a tissue or cell type
Resource: http://tissues.jensenlab.org/

Genes, continued:
EHF, EHHADH, EI24, EID2, EID2B, EIF1AX, EIF1AY, EIF2A, EIF2AK1, EIF2AK2, EIF2AK3, EIF2B1, EIF2B2, EIF2B3, EIF2B4, EIF2B5, EIF2D, EIF2S1, EIF2S2, EIF2S3, EIF3A, EIF3B, EIF3C, EIF3CL, EIF3D,
EIF3E, EIF3F, EIF3G, EIF3H, EIF3I, EIF3J, EIF3K, EIF3M, EIF4A1, EIF4A2, EIF4A3, EIF4B, EIF4E, EIF4EBP1, EIF4EBP2, EIF4EBP3, EIF4ENIF1, EIF4G1, EIF4G2, EIF4G3, EIF4H, EIF5, EIF5A, EIF5A2, EIF5B,
EIF6, ELAC2, ELAVL1, ELF1, ELF2, ELF3, ELF4, ELK1, ELK4, ELL, ELL2, ELMO3, ELMOD1, ELMOD2, ELMOD3, ELOA, ELOA2, ELOA3BP, ELOA3P, ELOF1, ELOVL1, ELOVL2, ELOVL5, ELP2, ELP3,
ELP4, ELP5, ELSPBP1, EMC1, EMC2, EMC3, EMC8, EMCN, EMD, EME1, EME2, EMID1, EMILIN2, EML2, EML4, EML5, EMP1, EMP2, EMP3, EMSY, EMX1, EN1, EN2, ENAH, ENC1,
ENDOD1, ENDOG, ENDOU, ENGASE, ENHO, ENO1, ENO2, ENO3, ENOSF1, ENOX1, ENPP1, ENPP6, ENSA, ENTPD2, ENTPD5, ENTPD6, ENTPD8, ENTR1, ENTREP1, ENTREP2, ENY2, EOGT, EOLA1, EP300, EP400,
EPAS1, EPB41L1, EPB41L2, EPB41L4A, EPB41L4B, EPC2, EPCIP, EPG5, EPHA1, EPHA10, EPHA2, EPHA7, EPHA8, EPHB2, EPHB3, EPHX2, EPHX3, EPRS1, EPS15, EPS15L1, EPS8, EPS8L1, EPS8L2, EPS8L3, EPSTI1,
EPX, EPYC, ERAL1, ERAP1, ERBB2, ERBB3, ERBB4, ERC1, ERC2, ERCC1, ERCC2, ERCC3, ERCC4, ERCC5, ERCC6L, ERG, ERGIC1, ERGIC2, ERH, ERI1, ERI2, ERICH2, ERICH4, ERICH5, ERICH6B,
ERLEC1, ERLIN1, ERLIN2, ERMAP, ERMARD, ERMP1, ERN1, ERN2, ERO1A, ERP29, ERP44, ERRFI1, ERVFRD-1, ESAM, ESCO1, ESF1, ESPL1, ESPN, ESPNL, ESR1, ESR2, ESRP1, ESRP2, ESS2, ESYT3,
ETAA1, ETF1, ETFA, ETFB, ETFDH, ETFRF1, ETHE1, ETNK2, ETV3, ETV4, ETV5, ETV6, EVA1B, EVA1C, EVC, EVC2, EVI5, EVI5L, EVL, EVPL, EVX2, EWSR1, EXD1, EXD2, EXOC1,
EXOC3-AS1, EXOC3L1, EXOC3L2, EXOC3L4, EXOC4, EXOC5, EXOC6, EXOC6B, EXOC7, EXOC8, EXOG, EXOSC1, EXOSC10, EXOSC2, EXOSC3, EXOSC4, EXOSC7, EXOSC8, EXOSC9, EXT1, EXTL1, EXTL2, EXTL3, EYA2, EYA4,
EZH2, EZR, F11R, F2, F2R, F2Z313, F3, F5H2M6, F5H5A5, F5H7K9, F5H898, F7, F8, F8A2, F8WER4, FA2H, FAABTP, FAAH, FAAH2, FAAP100, FAAP20, FAAP24, FABP12, FABP5, FABP7,
FADS1, FADS2, FAF1, FAHD1, FAHD2A, FAHD2B, FAIM, FAIM2, FAM107A, FAM110B, FAM110C, FAM111A, FAM114A2, FAM117A, FAM117B, FAM120A, FAM120AOS, FAM120B, FAM131A, FAM131B, FAM135A, FAM135B, FAM13A, FAM13B, FAM13C,
FAM149A, FAM149B1, FAM151B, FAM153A, FAM153B, FAM153CP, FAM156A, FAM161A, FAM161B, FAM162A, FAM167A, FAM167A-AS1, FAM167B, FAM169BP, FAM170A, FAM170B, FAM171A1, FAM171B, FAM174A, FAM174B, FAM174C, FAM180A, FAM180B, FAM182B, FAM185A,
FAM186A, FAM186B, FAM187B, FAM193B, FAM194C, FAM204A, FAM209A, FAM20B, FAM216A, FAM216B, FAM217A, FAM217B, FAM21D, FAM221A, FAM221B, FAM222A, FAM222B, FAM227A, FAM229B, FAM234B, FAM241B, FAM24A, FAM24B, FAM25G, FAM27B,
FAM27C, FAM32A, FAM3A, FAM3B, FAM47B, FAM47E, FAM50A, FAM53A, FAM53B, FAM53C, FAM76A, FAM78A, FAM78B, FAM86B1, FAM86B2, FAM89A, FAM89B, FAM91A1, FAM9A, FAM9B, FANCB, FANCC, FANCE, FANCG, FANCI,
FANCL, FANK1, FAP, FAR1, FAR2, FARP2, FARS2, FARSA, FASLG, FASN, FASTK, FASTKD1, FASTKD3, FASTKD4, FASTKD5, FAT1, FAT2, FAT3, FAT4, FAU, FAXC, FBF1, FBH1, FBLN1, FBLN7,
FBRS, FBXL13, FBXL14, FBXL17, FBXL20, FBXL22, FBXL4, FBXL8, FBXL9P, FBXO27, FBXO31, FBXO33, FBXO38, FBXO43, FBXO44, FBXO45, FBXO46, FBXO5, FBXO7, FBXW10, FBXW10B, FBXW5, FBXW7, FBXW8, FBXW9,
FCF1, FCGR2B, FCHO1, FCHO2, FCHSD1, FCMR, FCRL2, FCRL3, FCRL5, FCRLB, FCSK, FDX1, FDXR, FECH, FEM1A, FEM1B, FEM1C, FEN1, FER, FER1L6, FERMT1, FERMT2, FERRY3, FES, FETUB,
FEZ1, FEZ2, FFAR3, FFAR4, FGA, FGB, FGD3, FGD4, FGD5, FGD6, FGF1, FGF10, FGF19, FGF3, FGF5, FGF7, FGF9, FGFBP1, FGFBP2, FGFR1, FGFR1OP2, FGFR2, FGFR3, FGFR4, FGGY,
FGL1, FH, FHAD1, FHDC1, FHIP2A, FHIP2B, FHIT, FHL2, FHL5, FIBCD1, FICD, FIG4, FIGN, FIGNL1, FILIP1L, FIMP1, FIP1L1, FIRRM, FIS1, FITM1, FJX1, FKBP10, FKBP14, FKBP15, FKBP3,
FKBP4, FKBP5, FKBP8, FKBP9, FKSG49, FLACC1, FLAD1, FLCN, FLG, FLII, FLJ22184, FLNA, FLNB, FLOT2, FLRT1, FLRT3, FLT1, FLT3, FLT3LG, FLVCR1, FLVCR2, FLYWCH1, FMC1, FMN2, FMNL2,
FMNL3, FMO1, FMO2, FMO4, FMR1, FNBP4, FNDC1, FNDC11, FNDC4, FNDC5, FNDC7, FNDC9, FNIP1, FNIP2, FNTA, FOS, FOSB, FOSL1, FOSL2, FOXA2, FOXA3, FOXC1, FOXD3, FOXF1, FOXJ2,
FOXK2, FOXM1, FOXN1, FOXN3, FOXN4, FOXO1, FOXO3, FOXP1, FOXP2, FOXP4, FOXQ1, FOXRED1, FOXRED2, FOXS1, FRA10AC1, FRAS1, FRAT2, FREM2, FRG2, FRG2B, FRG2C, FRMD1, FRMD4A, FRMPD1, FRMPD4,
FRS3, FRY, FRYL, FRZB, FSAF1, FSCN1, FSD1L, FSD2, FSIP1, FSIP2, FST, FSTL3, FSTL4, FSTL5, FTCD, FTH1, FTL, FTMT, FTO, FTSJ3, FUBP1, FUBP3, FUCA2, FUNDC1, FUOM,
FURIN, FUS, FUT4, FUT8, FUZ, FXN, FXR1, FXR2, FXYD2, FXYD3, FXYD5, FYB1, FYB2, FYCO1, FZD1, FZD3, FZD4, FZD6, FZD8, G3BP1, G3BP2, G5E942, G5E958, G6PC1, G6PD,
GAA, GAB2, GAB3, GAB4, GABPA, GABPB1, GABPB2, GABRA2, GABRA4, GABRA6, GABRB1, GABRB2, GABRE, GABRP, GABRQ, GAD2, GADD45B, GADD45GIP1, GADL1, GAK, GAL, GAL3ST4, GALC, GALE, GALNS,
GALNT1, GALNT11, GALNT15, GALNT16, GALNT18, GALNT5, GALNT6, GALNT8, GALP, GALR2, GALT, GANAB, GANC, GAPDH, GAR1, GAREM1, GARIN1B, GARIN2, GARIN3, GARIN4, GARIN5A, GARIN5B, GARIN6, GARNL3, GARS1,
GART, GAS2L2, GAS2L3, GASK1A, GATA1, GATA2, GATA3, GATA4, GATA6, GATAD1, GATAD2A, GATAD2B, GATC, GATD1, GBA1, GBE1, GBF1, GBGT1, GBP2, GBP3, GBP4, GBP5, GBP7, GC, GCAT,
GCC1, GCC2, GCDH, GCG, GCH1, GCKR, GCLC, GCLM, GCN1, GCNT1, GCNT2, GCNT4, GCNT7, GCSAML, GCSH, GDAP1, GDAP1L1, GDAP2, GDF10, GDF5, GDI1, GDNF, GDPD3, GEM, GEMIN5,
GEMIN6, GEMIN8, GEN1, GET1, GET3, GET4, GFER, GFI1, GFM1, GFM2, GFOD1, GFOD2, GFPT2, GFRA2, GFRAL, GGA1, GGA2, GGA3, GGCT, GGH, GGN, GGT5, GGT6, GHDC, GID4,
GID8, GIGYF1, GIGYF2, GIMAP1, GIMAP6, GIMAP7, GIMAP8, GIN1, GINM1, GINS2, GINS3, GINS4, GIPC1, GIPC2, GIPC3, GIT1, GIT2, GJA1, GJA10, GJA5, GJB1, GJB2, GJB5, GJB6, GJC3,
GJD4, GKAP1, GLA, GLB1, GLB1L2, GLCCI1, GLDN, GLE1, GLG1, GLI2, GLIPR1L2, GLIPR2, GLIS3, GLMN, GLOD4, GLP2R, GLRB, GLRX, GLRX2, GLRX3, GLRX5, GLS2, GLT1D1, GLT6D1, GLT8D2,
GLTP, GLUD1, GLUD2, GLUL, GLYATL2, GLYATL3, GLYCTK, GLYR1, GM2A, GMCL1, GMDS, GMEB1, GMEB2, GMIP, GMNC, GMNN, GMPPA, GMPPB, GMPR, GMPR2, GNA12, GNA13, GNAI1, GNAI2, GNAL,
GNAO1, GNAS, GNAT2, GNB4, GNB5, GNG12, GNG2, GNG5, GNG5B, GNL2, GNL3, GNL3L, GNMT, GNPDA1, GNPDA2, GNPTAB, GNPTG, GNRH2, GNS, GOLGA1, GOLGA2, GOLGA3, GOLGA4, GOLGA5, GOLGA6L1,
GOLGA6L6, GOLGA7, GOLGA7B, GOLGA8N, GOLGA8O, GOLGA8Q, GOLGA8R, GOLGB1, GOLIM4, GOLM1, GOLM2, GOLPH3L, GON7, GOPC, GORAB, GORASP1, GORASP2, GOSR1, GOSR2, GOT1L1, GP6, GPALPP1, GPAT3, GPAT4, GPATCH1,
GPATCH11, GPATCH2, GPATCH2L, GPATCH3, GPATCH4, GPATCH8, GPBP1, GPBP1L1, GPC1, GPC2, GPC3, GPC5, GPC6, GPCPD1, GPD1, GPD2, GPHN, GPI, GPKOW, GPLD1, GPM6B, GPN3, GPR107, GPR108, GPR132,
GPR135, GPR137B, GPR137C, GPR139, GPR150, GPR153, GPR155, GPR156, GPR157, GPR158, GPR15LG, GPR160, GPR161, GPR171, GPR173, GPR174, GPR176, GPR179, GPR180, GPR183, GPR19, GPR21, GPR27, GPR3, GPR31,
GPR34, GPR45, GPR50, GPR63, GPR78, GPR83, GPR84, GPR88, GPRASP1, GPRASP2, GPRC5A, GPRC5C, GPRIN1, GPRIN2, GPRIN3, GPSM1, GPSM2, GPX1, GPX3, GPX4, GRAMD1C, GRAMD2A, GRAMD2B, GRAMD4, GRAP,
GRAPL, GRB10, GRB14, GRB2, GRB7, GREB1, GREB1L, GRHL1, GRIA2, GRIA3, GRID2, GRIK1, GRIK2, GRIN1, GRIN2C, GRIN2D, GRIP1, GRK2, GRK3, GRK7, GRM1, GRM4, GRM5, GRN, GRP,
GRPEL1, GRPEL2, GRSF1, GRTP1, GRWD1, GRXCR1, GSC2, GSDMB, GSDMC, GSDMD, GSDME, GSG1L, GSG1L2, GSK3A, GSKIP, GSN, GSPT1, GSR, GSS, GSTCD, GSTK1, GSTM1, GSTM3, GSTM4, GSTM5,
GSTO2, GSTP1, GSTT1, GSTZ1, GTF2A1, GTF2B, GTF2E1, GTF2E2, GTF2F2, GTF2H1, GTF2H3, GTF2I, GTF2IRD1, GTF3A, GTF3C1, GTF3C6, GTPBP1, GTPBP10, GTPBP2, GTPBP3, GTPBP4, GTPBP8, GTSF1, GTSF1L, GUCA1B,
GUCD1, GUCY1A1, GUCY1A2, GUCY1B1, GUCY2C, GUCY2F, GUF1, GUK1, GULP1, GUSB, GYG2, GYPC, GYS1, GYS2, H0Y6Q5, H1-0, H1-1, H1-10, H1-2, H1-3, H1-4, H1-5, H1-7, H1-8, H2AC1,
H2AC12, H2AC14, H2AC17, H2AC19, H2AC20, H2AC21, H2AC25, H2AC6, H2AC7, H2AC8, H2AP, H2AX, H2AZ1, H2BC1, H2BC11, H2BC12, H2BC13, H2BC14, H2BC15, H2BC17, H2BC18, H2BC21, H2BC26, H2BC3, H2BC5,
H2BC7, H2BC9, H2BW1, H2BW2, H3-3A, H3-4, H3-5, H3BQZ7, H3C10, H3C15, H4C13, H4C7, H6PD, H7BYR5, H7C2C1, HACD1, HACD3, HACL1, HADH, HADHA, HADHB, HAL, HAP1, HAPLN3, HARBI1,
HARS1, HARS2, HAS1, HAS3, HASPIN, HAT1, HAUS1, HAUS3, HAUS4, HAUS5, HAUS6, HAUS8, HBA1, HBP1, HBS1L, HCAR2, HCCS, HCRT, HDAC1, HDAC10, HDAC2, HDAC3, HDAC4, HDAC5, HDAC6,
HDAC8, HDAC9, HDC, HDDC2, HDDC3, HDGF, HDGFL2, HDGFL3, HDHD2, HDHD5, HDLBP, HDX, HEATR4, HEATR5B, HEATR6, HEATR9, HEBP2, HECTD1, HECTD2, HECTD3, HECTD4, HECW1, HECW2, HELLS, HELQ,
HELT, HELZ, HEMK1, HEMK2, HENMT1, HEPACAM2, HERC2, HERC3, HERPUD1, HESX1, HEXD, HEXIM1, HEXIM2, HEY2, HFE, HFM1, HGF, HGFAC, HGH1, HGS, HGSNAT, HHAT, HHIP, HHIPL1, HIBADH,
HIBCH, HIF1A, HIF1AN, HIF3A, HIGD1B, HIGD2A, HIGD2B, HIKESHI, HINT1, HINT2, HIP1, HIP1R, HIPK1, HIPK2, HIPK3, HIRIP3, HIVEP1, HIVEP2, HIVEP3, HK1, HK3, HKDC1, HLCS, HMCES, HMCN1,
HMCN2, HMG20A, HMGA1, HMGA2, HMGB1, HMGB2, HMGCLL1, HMGCR, HMGCS1, HMGN1, HMGN2, HMGN3, HMGN5, HMGXB3, HMMR, HMOX2, HMX2, HNF4A, HNF4G, HNMT, HNRNPA0, HNRNPA2B1, HNRNPA3, HNRNPAB, HNRNPC,
HNRNPD, HNRNPDL, HNRNPF, HNRNPH1, HNRNPK, HNRNPL, HNRNPLL, HNRNPM, HNRNPR, HNRNPU, HNRNPUL1, HNRNPUL2, HOMEZ, HOOK2, HOOK3, HOPX, HORMAD1, HOXA1, HOXA3, HOXA4, HOXA5, HOXA6, HOXA9, HOXB1, HOXB3,
HOXB6, HOXB9, HOXC10, HOXC11, HOXC5, HOXC8, HOXD12, HP1BP3, HPCA, HPCAL1, HPD, HPDL, HPF1, HPGD, HPGDS, HPN, HPRT1, HPS1, HPS3, HPSE, HPSE2, HRAS, HRG, HRH4, HRK,
HRNR, HROB, HS1BP3, HS2ST1, HS6ST3, HSBP1, HSBP1L1, HSCB, HSD17B10, HSD17B12, HSD17B3, HSD17B6, HSD17B7, HSDL2, HSDL2-AS1, HSF1, HSFX2, HSP90AB1, HSP90B1, HSPA12B, HSPA13, HSPA14, HSPA2, HSPA4, HSPA5,
HSPA6, HSPA8, HSPA9, HSPB1, HSPB2, HSPB8, HSPBAP1, HSPBP1, HSPD1, HSPE1, HSPG2, HSPH1, HTATIP2, HTATSF1, HTR1D, HTR1E, HTR1F, HTR2B, HTR2C, HTR3B, HTR4, HTR7, HTRA1, HTRA2, HTRA3,
HTT, HUNK, HUS1, HUWE1, HYAL4, HYCC2, HYI, HYLS1, I3L0A6, I3L0F6, I3L0H9, I3L2F9, IARS2, IBA57-DT, ICA1, ICA1L, ICAM5, ICE1, ICE2, ICMT, ICOSLG, ID1, ID2, ID3, ID4,
IDH1, IDH3A, IDH3B, IDH3G, IDI1, IDO1, IDUA, IER3IP1, IER5, IFFO2, IFI16, IFI27, IFI30, IFI44, IFI6, IFIH1, IFIT1, IFIT3, IFITM1, IFNAR1, IFNB1, IFNE, IFNGR1, IFNGR2, IFNLR1,
IFRD1, IFT122, IFT20, IFT22, IFT38, IFT54, IFT56, IFT57, IFT70A, IFT70B, IFT74, IFT80, IFT88, IFTAP, IGBP1, IGDCC4, IGF1R, IGF2, IGF2BP1, IGF2BP2, IGF2BP2-AS1, IGFBP3, IGFBP5, IGFBP6, IGFBP7,
IGFBPL1, IGIP, IGSF1, IGSF11, IGSF22, IGSF23, IGSF6, IGSF9, IHH, IK, IKBIP, IKBKB, IKBKE, IKBKG, IKZF2, IKZF3, IL11RA, IL13, IL13RA1, IL15, IL15RA, IL17RC, IL17RD, IL17RE, IL18,
IL18BP, IL18R1, IL18RAP, IL1A, IL1R1, IL1R2, IL1RAPL1, IL1RAPL2, IL1RN, IL2, IL20RA, IL21R, IL2RA, IL31, IL32, IL33, IL33R, IL34, IL36A, IL36R, IL36RN, IL37, IL3RA, IL40, IL4I1,
IL4R, IL5RA, IL6ST, IL7, IL7R, IL9R, ILDR1, ILDR2, ILF2, ILF3, ILK, ILKAP, ILRUN, IMMP2L, IMMT, IMPA1, IMPACT, IMPDH1, IMPDH2, INAVA, INCA1, INCENP, INF2, ING1, ING2,
ING5, INHA, INHBA, INHBB, INIP, INO80C, INO80D, INO80E, INPP1, INPP4A, INPP5A, INPP5F, INPPL1, INSIG2, INSRR, INTS1, INTS10, INTS11, INTS12, INTS14, INTS15, INTS4, INTS6, INTS8, INTU,
IP6K1, IP6K2, IP6K3, IPO13, IPO4, IPO5, IPO7, IPO8, IQCB1, IQCC, IQCH, IQCJ, IQCK, IQGAP1, IQGAP2, IQGAP3, IQSEC1, IQUB, IRAG1, IRAK1, IRAK1BP1, IRAK3, IRAK4, IREB2, IRF1,
IRF2, IRF2BP1, IRF2BP2, IRF2BPL, IRF3, IRF4, IRF7, IRS1, IRS4, IRX2, IRX6, ISCA2, ISCU, ISG15, ISG20L2, ISM1, ISM2, ISOC2, IST1, ISX, ISY1, ISYNA1, ITFG1, ITFG2, ITGA1,
ITGA11, ITGA2, ITGA3, ITGA6, ITGA7, ITGA9, ITGAD, ITGAM, ITGAV, ITGB1, ITGB3BP, ITGB4, ITGB5, ITGB6, ITGB7, ITGB8, ITIH1, ITIH3, ITIH5, ITIH6, ITLN1, ITM2A, ITM2B, ITPK1, ITPKC,
ITPR2, ITPR3, ITPRID1, ITSN2, IVD, IVL, IWS1, IZUMO2, IZUMO3, IZUMO4, JAG1, JAG2, JAK1, JAK2, JAKMIP1, JAKMIP2, JAKMIP3, JAM3, JAML, JARID2, JAZF1, JDP2, JHY, JKAMP, JMJD1C,
JMJD4, JMJD6, JMY, JPH1, JPH2, JPH3, JPT1, JPT2, JSRP1, JUN, JUNB, JUND, JUP, KAAG1, KALRN, KANK1, KANK2, KANK4, KANSL1, KANSL1L, KANSL2, KANSL3, KARS1, KASH5, KAT2A,
KAT2B, KAT5, KAT6A, KAT6B, KAT7, KATNA1, KATNAL1, KATNAL2, KATNB1, KATNBL1, KATNIP, KAZN, KBTBD11, KBTBD13, KBTBD4, KBTBD6, KBTBD7, KBTBD8, KCMF1, KCNA10, KCNA4, KCNA5, KCNA6, KCNAB1, KCNC1,
KCND3, KCNE1, KCNE4, KCNE5, KCNF1, KCNG1, KCNG2, KCNH2, KCNH3, KCNH6, KCNIP1, KCNIP4, KCNJ10, KCNJ12, KCNJ13, KCNJ15, KCNJ16, KCNJ2, KCNJ5, KCNJ5-AS1, KCNJ6, KCNJ8, KCNK1, KCNK10, KCNK16,
KCNK17, KCNK6, KCNMB1, KCNMB2, KCNMB3, KCNN2, KCNN3, KCNN4, KCNQ3, KCNS2, KCNT2, KCNV2, KCTD10, KCTD11, KCTD13, KCTD16, KCTD18, KCTD19, KCTD20, KCTD4, KCTD9, KDELR1, KDF1, KDM1B, KDM2A,
KDM3B, KDM4D, KDM4E, KDM5A, KDM5B, KDM5D, KDM6A, KDM6B, KDM7A, KDM8, KDR, KDSR, KEAP1, KEL, KERA, KGD4, KHDC3L, KHDC4, KHDRBS1, KHDRBS3, KHSRP, KIAA0087, KIAA0232, KIAA0319, KIAA0319L,
KIAA0513, KIAA0586, KIAA0753, KIAA0825, KIAA0930, KIAA1143, KIAA1191, KIAA1217, KIAA1328, KIAA1549, KIAA1549L, KIAA1586, KIAA1614, KIAA1671, KIAA1755, KICS2, KIDINS220, KIF11, KIF12, KIF13A, KIF13B, KIF14, KIF15, KIF16B, KIF17,
KIF18A, KIF18B, KIF1A, KIF1C, KIF20A, KIF20B, KIF21A, KIF21B, KIF22, KIF23, KIF25, KIF26A, KIF26B, KIF27, KIF2B, KIF2C, KIF4A, KIF4B, KIF5A, KIF5B, KIF5C, KIF6, KIF7, KIF9, KIFAP3,
KIFC1, KIFC2, KIN, KIR3DX1, KIRREL3, KLC1, KLC2, KLC3, KLC4, KLF14, KLF16, KLF17, KLF2, KLF3, KLF4, KLF5, KLF6, KLF7, KLF9, KLHDC10, KLHDC2, KLHDC3, KLHDC4, KLHDC8A, KLHDC8B,
KLHDC9, KLHL11, KLHL14, KLHL15, KLHL18, KLHL20, KLHL26, KLHL29, KLHL31, KLHL34, KLHL35, KLHL36, KLHL38, KLHL4, KLHL40, KLHL5, KLHL6, KLHL7, KLHL8, KLK10, KLK12, KLK13, KLK8, KLK9, KLKB1,
KLRB1, KLRG2, KM-PA-2, KMT2A, KMT5B, KMT5C, KNG1, KNL1, KNOP1, KNSTRN, KNTC1, KPNA1, KPNA2, KPNA3, KPNA4, KPNA5, KPNA6, KPNA7, KPNB1, KPTN, KRABD1, KRABD2, KRI1, KRR1, KRT1,
KRT10, KRT13, KRT14, KRT15, KRT17, KRT18, KRT19, KRT2, KRT23, KRT24, KRT25, KRT31, KRT33A, KRT33B, KRT34, KRT36, KRT37, KRT38, KRT4, KRT40, KRT5, KRT6A, KRT6B, KRT6C, KRT7,
KRT74, KRT75, KRT76, KRT77, KRT78, KRT79, KRT80, KRT83, KRT86, KRT9, KRTAP20-3, KRTAP20-4, KRTAP21-3, KRTAP22-2, KRTAP23-1, KRTAP24-1, KRTAP27-1, KRTAP8-1, KRTCAP3, KRTDAP, KSR1, KSR2, KTI12, KTN1, KXD1,
KY, KYAT1, KYAT3, L1CAM, L1TD1, L3MBTL3, L3MBTL4, LACC1, LACTB, LACTB2, LAD1, LAGE3, LAMA1, LAMA3, LAMA4, LAMB1, LAMB2, LAMB3, LAMB4, LAMC1, LAMC2, LAMP1, LAMP2, LAMP5, LAMTOR2,
LAMTOR3, LAMTOR4, LAMTOR5, LANCL3, LAPTM4A, LAPTM4B, LAPTM5, LARGE1, LARP4, LARP4B, LARP6, LARP7, LARS1, LARS2, LAS1L, LATS1, LATS2, LAYN, LBH, LBX1, LCMT1, LCMT2, LCN12, LCN2, LCOR,
LCORL, LDAH, LDB1, LDB2, LDHA, LDHAL6A, LDHD, LDLRAD4, LDOC1, LEF1, LEFTY1, LEFTY2, LELP1, LEMD1, LEMD2, LEMD3, LENEP, LENG1, LENG8, LENG9, LEO1, LEPR, LETM1, LETM2, LEUTX,
LFNG, LGALS1, LGALS12, LGALS3, LGALS3BP, LGALS7, LGALS8, LGALS9, LGALS9B, LGALS9C, LGALSL, LGI1, LGI3, LGMN, LGR4, LGSN, LHCGR, LHFPL4, LHX1, LHX5, LHX6, LIF, LIFR, LIG1, LIG3,
LIG4, LILRA4, LIMA1, LIME1, LIMK1, LIMK2, LIMS1, LIN28A, LIN54, LIN7C, LIN9, LINC01545, LINC01546, LINC01548, LINC01549, LINC01555, LINC01556, LINC01558, LINC01561, LINC01565, LINC01588, LINC01599, LINC01620, LINC02691, LINC02693,
LINC02694, LINC02868, LINC02871, LINC02875, LINC02897, LINC02902, LINC02907, LINC03122, LINC03124, LINS1, LIPC, LIPE, LIPI, LIPT2, LIX1L, LKAAEAR1, LL0XNC01-19D8, LLGL1, LLGL2, LMAN1, LMAN1L, LMAN2L, LMBR1L, LMBRD2, LMLN,
LMNA, LMNB1, LMNB2, LMNTD1, LMNTD2, LMO4, LMO7, LMTK1, LMTK2, LMX1A, LNP1, LNPEP, LNPK, LNX2, LOC100128264, LOC100128374, LOC100131514, LOC100132247, LOC100288332, LOC100288336, LOC100506127, LOC100652824, LOC100653515, LOC100996378, LOC100996643,
LOC101059935, LOC101060360, LOC101060440, LOC152586, LOC388813, LOC400891, LOC728741, LOC728763, LOC729974, LOC81691, LOH12CR2, LONP1, LONP2, LONRF1, LOXL1, LPA, LPCAT1, LPCAT4, LPIN2, LRBA, LRCH2, LRCH3, LRCH4, LRFN1, LRFN2,
LRG1, LRGUK, LRIG1, LRIG2, LRIG3, LRIT2, LRIT3, LRMDA, LRP1, LRP12, LRP2, LRP2BP, LRP4, LRP5, LRP5L, LRPAP1, LRPPRC, LRRC1, LRRC10, LRRC17, LRRC18, LRRC2, LRRC25, LRRC26, LRRC27,
LRRC28, LRRC31, LRRC36, LRRC37B, LRRC39, LRRC42, LRRC43, LRRC45, LRRC46, LRRC47, LRRC4B, LRRC4C, LRRC52, LRRC53, LRRC55, LRRC56, LRRC57, LRRC59, LRRC61, LRRC63, LRRC69, LRRC71, LRRC72, LRRC73, LRRC74A,
LRRC75A, LRRC8A, LRRC8B, LRRC8C, LRRC9, LRRCC1, LRRD1, LRRFIP1, LRRFIP2, LRRIQ1, LRRIQ3, LRRK2, LRRN3, LRRN4CL, LRSAM1, LRTM1, LRWD1, LSG1, LSM11, LSM12, LSM14B, LSM3, LSM4, LSM5, LSM6,
LSMEM1, LSMEM2, LSP1, LSS, LST1, LTA4H, LTAP1, LTB4R2, LTBP4, LTBR, LTN1, LTV1, LUC7L2, LUC7L3, LUM, LURAP1, LUZP1, LXN, LY6D, LY6S-AS1, LY75-CD302, LY86, LYAR, LYG1, LYLDT1,
LYPD1, LYPD2, LYPD3, LYPD6B, LYPLAL1, LYRM4, LYRM7, LYSMD2, LYSMD3, LYSMD4, LYZL1, LYZL2, LZTFL1, LZTS1, LZTS2, LZTS3, M1AP, M6PR, MAB21L3, MAB21L4, MACC1, MACF1, MACROD1, MACROD2, MACROH2A1,
MACROH2A2, MAD1L1, MAD2L2, MADD, MAF, MAF1, MAFF, MAFG, MAFK, MAG, MAGEA11, MAGEA4, MAGEB16, MAGEB18, MAGEB4, MAGED2, MAGEE2, MAGEH1, MAGIX, MAGOH, MAGOHB, MAGT1, MAK, MAK16, MALSU1,
MAMDC2, MAML1, MAML2, MAML3, MAMSTR, MAN1A1, MAN1A2, MAN1B1, MAN2A1, MAN2A2, MAN2B1, MAN2C1, MANSC1, MANSC4, MAOA, MAOB, MAP10, MAP1B, MAP1LC3B, MAP1LC3B2, MAP1S, MAP2K1, MAP2K2, MAP2K4, MAP2K5,
MAP2K6, MAP2K7, MAP3K1, MAP3K11, MAP3K12, MAP3K13, MAP3K15, MAP3K19, MAP3K3, MAP3K4, MAP3K6, MAP3K7CL, MAP3K8, MAP4, MAP4K5, MAP7, MAP7D2, MAP7D3, MAPDA, MAPK1, MAPK11, MAPK12, MAPK13, MAPK14, MAPK15,
MAPK1IP1L, MAPK3, MAPK4, MAPK6, MAPK7, MAPK8, MAPK8IP1, MAPK8IP2, MAPK8IP3, MAPKAP1, MAPKAPK2, MAPKAPK5, MAPKBP1, MAPRE1, MARCHF10, MARCHF2, MARCHF7, MARCHF8, MARCKS, MARCKSL1, MARF1, MARK1, MARK2, MARK3, MARK4,
MARS1, MASP2, MAST1, MAST2, MAST3, MAST4, MAT2A, MATCAP1, MATCAP2, MATN2, MATR3, MAU2, MAVS, MAX, MAZ, MB21D2, MBD1, MBD2, MBD3L1, MBD4, MBD5, MBD6, MBLAC2, MBTPS2, MCC,
MCCC1, MCCC2, MCEE, MCF2, MCF2L2, MCFD2, MCHR1, MCIDAS, MCL1, MCM10, MCM2, MCM3, MCM3AP, MCM4, MCM5, MCM6, MCM7, MCM9, MCMBP, MCOLN1, MCPH1, MCRIP1, MCRIP2, MCRS1, MCTP2,
MCU, MDFIC, MDH1, MDH1B, MDH2, MDM2, MDM4, MDN1, MDP1, ME1, ME2, MEAF6, MEAK7, MECP2, MECR, MED1, MED10, MED12, MED12L, MED13L, MED15, MED18, MED19, MED21, MED26,
MED31, MED4, MED6, MED8, MEF2A, MEF2D, MEGF10, MEGF6, MEGF9, MEI1, MEIG1, MEIOB, MEIOC, MEIS1, MEIS2, MELK, MEOX1, MEP1A, MEPCE, MEPE, MERTK, MESD, MET, METAP1, METAP2,
METRN, METTL1, METTL13, METTL14, METTL21A, METTL21C, METTL22, METTL24, METTL25B, METTL6, MEX3D, MFAP1, MFAP3L, MFGE8, MFHAS1, MFN2, MFNG, MFSD12, MFSD2A, MFSD6, MFSD6L, MFSD8, MGA, MGAT2, MGAT3,
MGAT4B, MGAT5, MGAT5B, MGLL, MGME1, MGMT, MGP, MGRN1, MGST2, MIA2, MIA3, MIB1, MIB2, MICAL1, MICAL2, MICALL1, MICALL2, MICOS10, MICOS13, MICU1, MICU2, MICU3, MID2, MIDEAS, MIDN,
MIEF2, MIEN1, MIER1, MIER2, MIF, MIF4GD, MIGA1, MIMS1, MIMS2, MINAR2, MINDY1, MINDY2, MINDY3, MINK1, MINPP1, MIOS, MIPEP, MIR1-1HG, MIR646HG, MIR9-1HG, MIS12, MIS18A, MIS18BP1, MISO1, MITD1,
MKI67, MKKS, MKNK2, MKRN2, MKRN3, MKS1, MKX, MLC1, MLF1, MLF2, MLH1, MLLT1, MLLT3, MLLT6, MLPH, MLST8, MLX, MLXIP, MLYCD, MMAA, MMAB, MMACHC, MMADHC, MMEL1, MMGT1,
MMP10, MMP14, MMP15, MMP16, MMP2, MMP23B, MMP24, MMP25, MMP26, MMP3, MMP8, MMS19, MN1, MNAT1, MND1, MNMIP1, MNS1, MOB1A, MOB1B, MOB2, MOB4, MOCOS, MOCS1, MOCS2, MOGAT1
